# ZNF672 (zinc finger protein 672)

Organism: Homo sapiens
Source: DoRothEA, low-confidence levels D and E
Confidence scale: A (highest, curated) to E (lowest, predicted from motifs or co-expression)

Confidence E, positive mode of regulation (542):
RBM42, AUP1, AFG2B, LAGE3, CFAP298, MARS1, SMIM12, HSPD1, PMPCA, ZC3H18, FURIN, TRMT112, SCYL1, SCAMP3, REXO4, NECTIN2, CCDC9, NDUFAF8, SNF8, RNF5, SF3B5, RPS19BP1, COX7A2, RRP12, ZNF653,
FOXK2, SPATA2, AEN, NXT1, ZC3H3, CDR2L, JTB, MGRN1, NDUFS6, MICOS13, TLNRD1, CCDC12, DNAJA3, EDF1, CSNK1G2, RPP25L, POLR3D, CTDNEP1, SCAND1, TRAF7, ACTR1A, RCE1, RANBP3, BYSL, SHB,
PRKAB2, UBE2Z, DHX34, CCDC22, PDCD6, NFKBIB, PI4K2A, PQBP1, PTPA, SELENOP, ZNRD2, NR2C2AP, SIRT6, ZNF579, ELOF1, TIMM17B, OTUB1, MAP3K14, SMG5, ELL, SLC5A6, MUL1, UBE2M, PDAP1, POLR2J,
EMC6, B4GALT2, TRADD, PUS1, ATG101, PFDN2, NSUN5, RUVBL2, PRICKLE3, MALSU1, TRIM11, SF3B4, VAC14, CDK2AP2, ZNF787, MAP2K2, DDX27, NTMT1, KRI1, ARFIP2, PSENEN, DGAT1, PREB, PPAN, WDR24,
BAHD1, ZBTB17, USF2, PUSL1, ATF4, SCO2, NAT9, BRD4, ZNF574, NELFE, EXOSC4, MRPL52, TOP3A, C14orf119, BCL3, FLYWCH2, SLC25A28, POLDIP3, MARK2, SGTA, FMO5, MVB12A, OAZ1, DPM2, NOP16,
MFN2, YARS1, SNX11, PPARD, TOLLIP, PPP2R1A, FASTKD4, CARM1, PPRC1, PPP2R2D, FBXO46, ELAVL1, PIAS4, IPO4, SCRIB, DDX23, ANKRD9, MPV17L2, POLD2, CNPPD1, DENND4B, THAP4, SDHAF2, NINJ1, TBC1D10B,
SHISA5, HNRNPAB, CHERP, E2F4, SACK1G, STK40, SERF2, DUS3L, ATP6V0B, CLEC16A, SDF4, UBE2O, SLC25A22, HTRA2, BCL7B, EIF2B2, COPE, BAG1, MYPOP, NAPA, UPF1, DCTPP1, FARSA, SERTAD1, MAMDC4,
RELB, BET1L, DAXX, HIRA, CYCS, SMARCB1, TFPT, GTPBP1, GNL3, NUDT22, UACA, YDJC, TNFRSF1A, FAM20C, DHX30, ABCF1, ABCF3, RELA, B3GAT3, TNIP2, HCFC1, KLC2, INTS5, REPIN1, TBL2,
WBP2, NUDC, NUBP2, ALKBH5, APBA3, METTL1, B4GALT3, IMMT, SDSL, RNPS1, COMMD7, MRPL12, TMEM115, SPINDOC, MRPL14, NOSIP, TRIR, RNF167, FLAD1, NOC2L, POLDIP2, DDX56, PGAM5, INTS15, TMEM214,
STX5, APEX2, PUF60, UBE2S, TXNDC11, BUD23, PIM3, POLG, OPA3, MAPKAPK2, SGSM3, CHTF8, SMCO4, CYC1, RRP7A, TSC22D4, MAFA, STRN4, SLC35A4, MAD2L2, ARAF, AGO4, TOMM40, KLHL25, PPP1R37,
CD2BP2, CENPB, RFX1, KHSRP, URGCP, BAG6, DDX49, MCAT, WRNIP1, TRIM28, IWS1, AURKAIP1, GORASP1, ZNF593, SURF6, BANP, BCL2L12, CUEDC2, ZNF85, BOD1, PSMC4, EMD, PFN1, RANGAP1, CTU2,
TUSC2, NAXE, FBXO6, MAP1S, MIER2, GTPBP6, DOHH, ZNF576, DAPK3, MRPS12, BAK1, ADPRS, BOP1, WIZ, FLII, BCR, IRF7, CIAO2B, PEDS1, KXD1, THAP7, PITPNM1, SLC39A4, DTNBP1, PDXK,
U2AF2, VPS37C, PSMD3, CCDC124, PTBP1, ALYREF, ARFRP1, STAT3, MRPL28, CREB3, CDK16, PTEN, RFC2, OGFOD3, BCAR1, MED24, SH2B2, MAZ, TCOF1, SLC38A12, ATAD3A, FBXL18, SMG9, PDRG1, H2AX,
SNU13, ZNF764, PFDN6, NOP2, ARMC5, POLRMT, EMG1, ZBTB45, VPS4A, STK11, FXR2, SBNO2, URB1, SLC25A19, TPRA1, RABL6, SELENOH, PUM3, NSUN4, DDX31, CTU1, CLUH, SRF, ECI1, BCKDK,
ARMC6, GNA11, SLC25A39, MUS81, DNAJC5, VPS72, DHRS13, C19orf53, GNB1L, BANF1, ANKRD54, MANBAL, SLC50A1, PRMT2IP, NANS, PRMT1, GBA2, MTG2, MED9, TMUB1, AXIN1, NUTF2, DMGDH, EMC8, MRPS2,
POLR2H, ARPC5L, PEF1, TRAPPC5, THOC6, NOC4L, HDHD5, UBQLN4, OGDH, TMEM208, CHMP7, ZNF865, TRAF4, STIP1, NR1H2, SLC39A3, GRK6, MON1A, FKBP4, LSM2, PPP4C, ATOSA, CACTIN, URM1, C19orf25,
NDUFAB1, SCAF1, TEAD4, IMPACT, PRCC, TMEM147, HSPE1, ARF1, MLF2, PYCR2, MRPL4, TIMM50, SLC35A2, TRABD, FIZ1, TRIM39, KAT8, TXNL4A, ARHGDIA, TATDN2, RNH1, MEPCE, HSPBP1, GRWD1, USE1,
TMEM11, SLC16A3, GSK3A, FBRS, BAP1, R3HDM4, PHRF1, AP3D1, MED19, RBCK1, CIB1, RBM10, PHF23, PLEKHM2, TMEM250, GNB2, ICA1L, MSI1, RRP1, UBE2J2, RAVER1, SDF2L1, CDC42EP1, UBTD1, SAMD4B,
ELP5, TSEN54, NARF, UFL1, LSM4, LMNB2, PINX1, RAI1, TMED9, KLF16, NKIRAS2, SLC39A7, TXLNA, RALY, HSF1, FBXL19, LONP1, PSMB4, GUK1, MIIP, ABHD8, ATP5F1D, SLC39A1, IFT43, CCDC137,
RBM14, UQCC4, FBXW5, MRPS26, TOMM40L, NDUFS8, KDM6B, IFRD2, TSSC4, ZNF768, LRRC41, ESRRA, UTP18, RBM43, NELFB, SPATA2L, HNRNPF, THOP1, SYNGR2, EEF1D, PRRC2A, MAP2K3, MBD3, DPH2, LSM10,
LRWD1, COA4, IMP4, GGN, TRAF2, RMDN1, ADAT3, GMEB2, PANK4, LYPLA2, TBL3, TFEB, TRIM27, NCLN, ASB6, ISG20L2, RAB11B, DVL1, SUPT5H, SART1, MIEN1, FLOT1, UBALD1, JMJD6, ZBTB7A,
AKT2, DAZAP1, YTHDF1, CSNK1D, ATG4D, TICAM1, MRPL17, NUP62, PNP, TOMM34, SSU72, CMC2, PGP, AKT1S1, GADD45GIP1, C6orf136, GATAD2A
